Relations of Homo sapiens RPS27A in curated interaction databases, through Pathway Commons (part 1 of 2)

RPS27A interacts with AAR2 (BioGRID) [PMID 28515276]; AATF (BioGRID) [PMID 31363146]; ABHD10 (DIP) [PMID 26455799]; ACBD5 (BioGRID) [PMID 34079125]; ACD (IntAct/DIP) [PMID 22101936]; ACE2 (BioGRID) [PMID 36057605, 36584595]; ACER1 (BioGRID) [PMID 30021884]; ACO2 (BioGRID) [PMID 27684187]; ACSBG1 (IntAct) [PMID 24502978]; ACVR1 (BIND/BioGRID) [PMID 15761153]; ADARB1 (BioGRID) [PMID 32433965]; ADRM1 (DIP/BioGRID) [PMID 18497817, 18497827, 28292943]; AHCY (BioGRID) [PMID 35831314]; AHCYL1 (BioGRID) [PMID 22939629]; AHSA1 (IntAct) [PMID 24502978]; AIFM1 (DIP/BioGRID) [PMID 26455799, 35831314]; AIMP2 (DIP) [PMID 18695251]; AKT1 (IntAct/DIP/BioGRID) [PMID 18292230, 31980649]; AMFR (DIP/BioGRID) [PMID 16407162, 23123110, 32614325]; ANKRD13A (BioGRID) [PMID 35271311]; ANTXR2 (DIP) [PMID 20080640]; ANXA2 (BioGRID) [PMID 35831314]; AP2M1 (IntAct/BioGRID) [PMID 24189400]; APOBEC3B (BioGRID) [PMID 34004371]; APOBEC3G (DIP) [PMID 18836454].
RPS27A interacts with APP (BioGRID) [PMID 21832049]; ARAF (IntAct/BioGRID) [PMID 29777862, 31980649]; ARF6 (BioGRID) [PMID 34079125]; ARHGAP24 (BioGRID) [PMID 36168627]; ARHGAP36 (BioGRID) [PMID 32203420]; ARHGEF10L (IntAct/BioGRID) [PMID 32203420]; ARHGEF15 (BioGRID) [PMID 32203420]; ARHGEF16 (IntAct/BioGRID) [PMID 32203420]; ARIH1 (DIP) [PMID 21532592]; ARK2C (DIP) [PMID 23610558]; ARK2N (BioGRID) [PMID 33961781]; ARL10 (BioGRID) [PMID 35844135]; ARL14EP (BioGRID) [PMID 35271311]; ARL2BP (DIP) [PMID 26455799]; ARL3 (DIP) [PMID 26455799]; ARRB1 (BioGRID) [PMID 17620599]; ARRB2 (BioGRID) [PMID 17620599]; ARRDC3 (BioGRID) [PMID 32296183]; ASH2L (IntAct) [PMID 31485071]; ASXL1 (BioGRID) [PMID 36180891]; ASXL2 (BioGRID) [PMID 36180891]; ASXL3 (BioGRID) [PMID 36180891]; ATAD2 (IntAct) [PMID 24502978]; ATP1A1 (BioGRID) [PMID 35681168]; ATXN3 (HPRD) [PMID 12857950].
RPS27A interacts with AXIN1 (DIP) [PMID 19759537]; AXIN2 (DIP) [PMID 19759537]; AXL (BioGRID) [PMID 35022314]; B3GAT1 (BioGRID) [PMID 34079125]; BACH1 (IntAct) [PMID 35914814]; BAG1 (BioGRID) [PMID 34428256]; BAG2 (IntAct) [PMID 18457437]; BAP1 (BioGRID) [PMID 34591877, 35446349]; BAX (DIP) [PMID 18362350]; BCL10 (DIP) [PMID 17213322, 18287044]; BCL6 (DIP) [PMID 22113614]; BHLHA15 (IntAct/BioGRID) [PMID 28514442, 33961781]; BIK (DIP) [PMID 17535899]; BIRC2 (DIP/HPRD) [PMID 16510124, 25383668]; BIRC3 (DIP/HPRD) [PMID 16510124, 22902369]; BIRC7 (DIP) [PMID 22902369]; BMPR1B (BIND/BioGRID/HPRD) [PMID 15761153]; BRAF (IntAct/BioGRID) [PMID 31980649]; BRCA1 (DIP/HPRD) [PMID 11320250, 17873885]; BRD4 (BioGRID) [PMID 31239290]; BTF3 (BioGRID) [PMID 33644029]; BTRC (DIP) [PMID 24561623]; C11orf52 (BioGRID) [PMID 34079125]; C6orf141 (BioGRID) [PMID 33961781]; CALCOCO2 (IntAct/BioGRID) [PMID 25416956, 30309841].
RPS27A interacts with CAPZB (BioGRID) [PMID 35271311]; CARD11 (DIP) [PMID 19815501]; CAV1 (BioGRID) [PMID 34079125]; CBL (DIP/BioGRID/HPRD) [PMID 18632619, 20308550, 36470425]; CBLB (DIP/HPRD) [PMID 12218189, 16007098, 20308550, 22158902]; CCAR2 (BioGRID) [PMID 35271311]; CCDC89 (IntAct/BioGRID) [PMID 28514442, 33961781]; CCNB1 (IntAct/BioGRID) [PMID 23708605, 31814919]; CCNB1IP1 (IntAct) [PMID 12612082]; CCND1 (DIP) [PMID 19412162, 20439707]; CCNF (BioGRID) [PMID 33729478]; CCNT1 (BioGRID) [PMID 27684187, 33961781]; CCNT2 (BioGRID) [PMID 33961781]; CD207 (BioGRID) [PMID 30021884]; CD247 (IntAct) [PMID 24502978]; CD3D (DIP) [PMID 16407162]; CD4 (BioGRID) [PMID 30021884]; CDC25A (HPRD) [PMID 10827953]; CDC25C (BioGRID) [PMID 27432908]; CDC27 (DIP) [PMID 20439707]; CDC34 (DIP/HPRD) [PMID 16123592, 18723677, 24316736]; CDC73 (BioGRID) [PMID 27462432]; CDK11B (BioGRID) [PMID 21988832]; CDK2 (BioGRID) [PMID 21319273]; CDK5R1 (DIP) [PMID 19965374].
RPS27A interacts with CDK7 (BioGRID) [PMID 36042349]; CDKN1A (DIP) [PMID 19541625]; CDKN1B (DIP/HPRD) [PMID 15469821, 17050680]; CDKN2A (DIP) [PMID 20208519, 23851489]; CDT1 (HPRD) [PMID 16407252]; CDX2 (HPRD) [PMID 16027724]; CFAP36 (DIP) [PMID 26455799]; CFL1 (BioGRID) [PMID 22939629]; CFLAR (IntAct) [PMID 24502978]; CFTR (IntAct/DIP/BioGRID) [PMID 17110338, 25406061, 31324722]; CHCHD4 (BioGRID) [PMID 33961781]; CHD3 (BioGRID) [PMID 28977666]; CHD4 (BioGRID) [PMID 28977666]; CHEK1 (BioGRID/HPRD) [PMID 16137618, 35271311]; CHEK2 (DIP) [PMID 22266820]; CHIA (BioGRID) [PMID 33961781]; CHMP4C (BioGRID) [PMID 31586073]; CHRNB4 (BioGRID) [PMID 33961781]; CIAO1 (BioGRID) [PMID 24981860]; CIT (BioGRID) [PMID 31586073]; CLASRP (BioGRID) [PMID 33961781]; CLK2 (IntAct) [PMID 26847545]; CLK3 (BioGRID) [PMID 33961781]; CLNS1A (BioGRID) [PMID 22939629]; CLSTN1 (BioGRID) [PMID 33961781].
RPS27A interacts with CLTA (BioGRID) [PMID 35271311]; CNPY3 (BioGRID) [PMID 36966971]; COPA (BioGRID) [PMID 35271311]; COPE (BioGRID) [PMID 35271311]; COPS4 (DIP) [PMID 23314863]; CPNE4 (IntAct/BioGRID) [PMID 28514442, 33961781]; CPNE7 (IntAct/BioGRID) [PMID 28514442, 33961781]; CRBN (DIP) [PMID 24292623, 25043012]; CREBBP (DIP) [PMID 19805293]; CRMP1 (BioGRID) [PMID 30021884]; CRY1 (BioGRID) [PMID 25756610]; CSNK1A1 (DIP) [PMID 26131937]; CTAG1A (BioGRID) [PMID 33961781]; CTAG1B (BioGRID) [PMID 33961781]; CTBP1 (IntAct) [PMID 31041561]; CTNNB1 (DIP/BioGRID) [PMID 24561623, 27684187]; CTSG (IntAct/BioGRID) [PMID 26186194, 28514442, 33961781]; CTTN (BioGRID) [PMID 35271311]; CUL1 (DIP) [PMID 18264111, 23314863]; CUL2 (DIP) [PMID 22466964]; CUL3 (BioGRID) [PMID 35563538]; CUL4A (BioGRID) [PMID 36688959]; CUL4B (BioGRID) [PMID 28225217]; CXADR (BioGRID) [PMID 34079125]; CYLD (BioGRID) [PMID 27591049].
RPS27A interacts with CYP17A1 (BioGRID) [PMID 33961781]; CYTH1 (IntAct/BioGRID) [PMID 29420262, 33961781]; DAZAP2 (IntAct/BioGRID/HPRD) [PMID 16189514, 21900206, 25416956, 32296183]; DCAF16 (BioGRID) [PMID 33961781]; DDB1 (DIP) [PMID 23314863]; DDRGK1 (BioGRID) [PMID 32807901]; DDX21 (BioGRID) [PMID 33961781]; DDX3X (BioGRID) [PMID 34445801]; DENND2D (BioGRID) [PMID 30021884]; DENR (HPRD) [PMID 16874301]; DESI1 (IntAct/BioGRID) [PMID 32296183]; DGCR2 (BioGRID) [PMID 33961781]; DHX9 (IntAct) [PMID 24502978]; DISC1 (IntAct) [PMID 29961565]; DKK3 (BioGRID) [PMID 28514442, 33961781]; DLGAP4 (HPRD) [PMID 16169070]; DNAAF9 (DIP) [PMID 26455799]; DNAH5 (BioGRID) [PMID 30021884]; DNAJB2 (BIND/IntAct/BioGRID/HPRD) [PMID 15936278, 16462748, 33957083]; DNAJC2 (DIP) [PMID 21179169]; DNAJC5B (BioGRID) [PMID 33957083]; DNASE1L3 (IntAct) [PMID 24502978]; DNHD1 (IntAct) [PMID 24502978]; DNMT1 (DIP) [PMID 19282482, 21151116]; DOCK8 (IntAct/BioGRID) [PMID 32203420].
RPS27A interacts with DOCK9 (BioGRID) [PMID 32203420]; DUSP1 (HPRD) [PMID 16286470]; DVL2 (BioGRID) [PMID 36398662]; E4F1 (IntAct/BioGRID) [PMID 28514442, 33961781]; EBAG9 (BioGRID) [PMID 34079125]; EED (BioGRID) [PMID 24457600]; EEF1G (IntAct) [PMID 24502978]; EFTUD2 (BioGRID) [PMID 28515276]; EGFR (IntAct/DIP/HPRD) [PMID 12218189, 17940017, 19620960, 20308550]; EIF2B2 (BioGRID) [PMID 28514442, 33961781]; EIF2S2 (BioGRID) [PMID 27082860]; EIF5A (IntAct) [PMID 24502978]; ELF4 (HPRD) [PMID 16581786]; ELOVL5 (BioGRID) [PMID 34079125]; EMX2 (BioGRID) [PMID 30021884]; ENTREP1 (IntAct) [PMID 34927784]; EP300 (DIP) [PMID 19805293]; EPN1 (BioGRID) [PMID 35271311]; EPN2 (BioGRID) [PMID 32296183, 35271311]; EPN3 (IntAct/BioGRID) [PMID 32296183]; EPS15 (HPRD) [PMID 16429130]; EPS8 (DIP) [PMID 23314863]; ERBB2 (DIP/HPRD) [PMID 12239347, 19218427, 19933325]; ERBB3 (BioGRID) [PMID 24189400]; ERBB4 (DIP) [PMID 18334649].
RPS27A interacts with ERN1 (DIP) [PMID 26551274]; ERRFI1 (IntAct/BioGRID) [PMID 24189400]; ESR1 (DIP/BioGRID) [PMID 17392432, 33731348]; ESR2 (IntAct) [PMID 21182203]; ESRRB (BioGRID) [PMID 24189400]; ETV1 (DIP) [PMID 21572435]; EWSR1 (IntAct/BioGRID) [PMID 24502978, 24999758]; FAAP20 (DIP) [PMID 22266823]; FAF1 (BioGRID) [PMID 35704671]; FAM135A (BioGRID) [PMID 35271311]; FAM168A (IntAct/BioGRID) [PMID 32296183]; FAM78B (IntAct/BioGRID) [PMID 28514442, 33961781]; FANCD2 (HPRD) [PMID 15694335]; FANCI (DIP) [PMID 17460694]; FARP2 (IntAct/BioGRID) [PMID 28514442, 33961781]; FAU (IntAct) [PMID 25901680, 29143818]; FBLN2 (BioGRID) [PMID 33961781]; FBXO25 (BioGRID) [PMID 20473970]; FBXO43 (BioGRID) [PMID 34645483]; FBXO6 (BioGRID) [PMID 22268729]; FBXO7 (BioGRID) [PMID 27503909]; FBXW11 (HPRD) [PMID 16651270]; FBXW5 (DIP) [PMID 23314863]; FGFBP1 (BioGRID) [PMID 33961781]; FIS1 (HPRD) [PMID 16874301].
RPS27A interacts with FLAD1 (BioGRID) [PMID 33961781]; FLOT1 (BioGRID) [PMID 34079125]; FLT3 (IntAct) [PMID 19620960]; FMR1 (IntAct) [PMID 31413325]; FN1 (BioGRID) [PMID 19738201]; FNDC3A (BioGRID) [PMID 32963011]; FSCN1 (BioGRID) [PMID 31298480]; FSHR (HPRD) [PMID 12960054]; FST (BioGRID) [PMID 33961781]; FUOM (BioGRID) [PMID 33961781]; GAB1 (IntAct/BioGRID) [PMID 31980649]; GABARAP (IntAct) [PMID 20562859]; GABARAPL1 (IntAct) [PMID 20562859]; GABARAPL2 (IntAct) [PMID 20562859]; GAN (BioGRID) [PMID 26460568]; GATD1 (BioGRID) [PMID 33961781]; GCG (BioGRID) [PMID 30713523]; GCNT1 (BioGRID) [PMID 28514442, 33961781]; GGA1 (HPRD) [PMID 15143060]; GGA3 (BIND/IntAct/BioGRID) [PMID 15701688, 20150893]; GJA1 (BioGRID) [PMID 34079125]; GJD3 (BioGRID) [PMID 34079125]; GLDC (BioGRID) [PMID 34244482]; GLI2 (HPRD) [PMID 16651270]; GLS (DIP) [PMID 20921411].
RPS27A interacts with GPR143 (DIP) [PMID 21730137]; GPS1 (DIP) [PMID 23314863]; GRB10 (BioGRID) [PMID 31980649]; GRB2 (IntAct/BioGRID) [PMID 20936779, 24189400]; H1-1 (BioGRID) [PMID 33961781]; H1-10 (DIP) [PMID 26503038]; H1-3 (BioGRID) [PMID 33961781]; H1-4 (BioGRID) [PMID 30021884]; H1-8 (BioGRID) [PMID 33961781]; H2AC12 (BioGRID) [PMID 30021884]; H2AC25 (DIP) [PMID 20080676, 21706008]; H2AC4 (BioGRID) [PMID 30021884, 33961781]; H2AC8 (BioGRID) [PMID 30021884, 33961781]; H2AX (IntAct/DIP/BioGRID) [PMID 19202061, 28514442, 33961781]; H2AZ2 (IntAct) [PMID 24502978]; H2BC12L (BioGRID) [PMID 30021884]; H2BC18 (BioGRID) [PMID 30021884]; H2BC21 (DIP/BioGRID) [PMID 21706008, 30021884, 35271311]; H2BC9 (BioGRID) [PMID 30021884]; H3-4 (BioGRID) [PMID 30021884]; H3C1 (BioGRID) [PMID 26527279, 33961781]; H3C10 (BioGRID) [PMID 26527279, 33961781]; H3C11 (BioGRID) [PMID 26527279, 33961781]; H3C12 (BioGRID) [PMID 26527279, 33961781]; H3C2 (BioGRID) [PMID 26527279, 33961781].
RPS27A interacts with H3C3 (BioGRID) [PMID 26527279, 33961781]; H3C4 (BioGRID) [PMID 26527279, 33961781]; H3C6 (BioGRID) [PMID 26527279, 33961781]; H3C7 (BioGRID) [PMID 26527279, 33961781]; H3C8 (BioGRID) [PMID 26527279, 33961781]; H4C1 (IntAct/BioGRID) [PMID 24502978, 30021884, 30804502]; H4C11 (IntAct/BioGRID) [PMID 24502978, 30021884, 30804502]; H4C12 (IntAct/BioGRID) [PMID 24502978, 30021884, 30804502]; H4C13 (IntAct/BioGRID) [PMID 24502978, 30021884, 30804502]; H4C14 (IntAct/BioGRID) [PMID 24502978, 30021884, 30804502]; H4C15 (IntAct/BioGRID) [PMID 24502978, 30021884, 30804502]; H4C16 (IntAct/BioGRID) [PMID 24502978, 30021884, 30804502]; H4C2 (IntAct/BioGRID) [PMID 24502978, 30021884, 30804502]; H4C3 (IntAct/BioGRID) [PMID 24502978, 30021884, 30804502]; H4C4 (IntAct/BioGRID) [PMID 24502978, 30021884, 30804502]; H4C5 (IntAct/BioGRID) [PMID 24502978, 30021884, 30804502]; H4C6 (IntAct/BioGRID) [PMID 24502978, 30021884, 30804502]; H4C8 (IntAct/BioGRID) [PMID 24502978, 30021884, 30804502]; H4C9 (IntAct/BioGRID) [PMID 24502978, 30021884, 30804502]; HAVCR1 (BioGRID) [PMID 29742433]; HDAC1 (IntAct/BioGRID) [PMID 31980649]; HDAC2 (BioGRID) [PMID 30737378]; HDAC4 (BioGRID) [PMID 27684187]; HDAC5 (HPRD) [PMID 12354939]; HDAC6 (BioGRID/HPRD) [PMID 12354939, 35676659].
RPS27A interacts with HDGF (BioGRID) [PMID 21907836]; HECTD1 (BioGRID) [PMID 33711283]; HERC3 (HPRD) [PMID 11163799]; HERPUD1 (DIP) [PMID 17310145, 19223579]; HEXIM1 (BioGRID) [PMID 29845934, 33961781]; HFE (DIP) [PMID 20805500]; HGS (IntAct/BioGRID/HPRD) [PMID 11916981, 12207904, 16429130, 16462748, 20150893]; HLA-A (HPRD) [PMID 14722266]; HMGCS1 (BioGRID) [PMID 33961781]; HMGN5 (BioGRID) [PMID 35271311]; HNF4A (BIND) [PMID 14988562]; HNRNPA1 (IntAct/BioGRID) [PMID 26186194, 28514442, 33961781]; HNRNPA2B1 (BioGRID) [PMID 22939629]; HNRNPA3 (IntAct) [PMID 24502978]; HNRNPH1 (IntAct) [PMID 24502978]; HNRNPL (DIP) [PMID 23976881]; HNRNPU (IntAct/BioGRID) [PMID 24502978, 26496610]; HOXA5 (BioGRID) [PMID 24981860]; HRAS (IntAct/BioGRID) [PMID 30194290]; HSD17B11 (BioGRID) [PMID 34079125]; HSD3B7 (BioGRID) [PMID 34079125]; HSF1 (BioGRID) [PMID 36339263]; HSP90AA1 (BioGRID) [PMID 36497031]; HSP90AB1 (BioGRID) [PMID 26344197]; HSPA5 (DIP/BioGRID) [PMID 26551274, 36042349].
RPS27A interacts with HSPA8 (HPRD) [PMID 14612456]; HSPB1 (IntAct) [PMID 32814053]; HTT (IntAct) [PMID 32814053]; HUWE1 (BioGRID) [PMID 35271311]; ID2 (DIP) [PMID 26388029]; IFI16 (BioGRID) [PMID 31665637]; IFIH1 (DIP) [PMID 17460044]; IGF1R (HPRD) [PMID 18632619]; IKBKB (HPRD) [PMID 16267042]; IKBKG (DIP/HPRD) [PMID 14695475, 17101977, 19675569, 21455180, 21455181]; IKZF1 (DIP) [PMID 24292623]; IMMT (DIP) [PMID 20880836]; INS (BioGRID) [PMID 32457219]; INSR (DIP) [PMID 23354051]; IP6K2 (DIP) [PMID 21262846]; IQANK1 (IntAct) [PMID 24502978]; IRF1 (DIP) [PMID 17942705]; ISG15 (BioGRID) [PMID 16009940]; ITCH (DIP) [PMID 17592138]; ITFG1 (BioGRID) [PMID 25437307]; ITGA4 (BioGRID) [PMID 22623428]; ITPK1 (DIP) [PMID 22308441]; JAK2 (IntAct) [PMID 19620960]; JMJD1C (DIP) [PMID 24240613]; JUN (DIP/HPRD) [PMID 8087846, 17592138].
RPS27A interacts with KANSL3 (IntAct/HPRD) [PMID 16169070]; KAT6A (BioGRID) [PMID 36180891]; KATNIP (IntAct) [PMID 26714646]; KBTBD4 (BioGRID) [PMID 33417871]; KCNA5 (DIP) [PMID 17261810]; KCNK3 (BioGRID) [PMID 30021884]; KHDRBS1 (HPRD) [PMID 8702753]; KIAA1549 (BioGRID) [PMID 31980649]; KIT (IntAct) [PMID 19620960]; KLF1 (DIP) [PMID 24139988]; KLK1 (BioGRID) [PMID 33961781]; KLK3 (BioGRID) [PMID 26186194, 28514442]; KLRG2 (BioGRID) [PMID 28514442, 33961781]; KMT2A (IntAct) [PMID 31485071]; KMT2C (IntAct) [PMID 31485071]; KRAS (IntAct/BioGRID) [PMID 30194290, 34079125]; KRR1 (BioGRID) [PMID 33961781]; L3MBTL1 (DIP) [PMID 22120668]; LAMP1 (BioGRID) [PMID 34079125]; LAMTOR1 (BioGRID) [PMID 34079125]; LAPTM5 (BioGRID/HPRD) [PMID 15231748]; LARP7 (BioGRID) [PMID 29845934, 33961781]; LAT (DIP) [PMID 21282648]; LATS2 (DIP) [PMID 25438054]; LIN28A (BioGRID) [PMID 33961781].
RPS27A interacts with LITAF (IntAct/BioGRID) [PMID 32296183]; LRP6 (DIP) [PMID 18378904]; LRPPRC (IntAct) [PMID 24502978]; LRRC42 (BioGRID) [PMID 33961781]; LRRC73 (BioGRID) [PMID 33961781]; LRRK2 (IntAct/DIP) [PMID 19196961, 31046837]; LUCAT1 (BioGRID) [PMID 30690837]; LYN (BioGRID/HPRD) [PMID 11046148, 34079125]; MACROH2A1 (IntAct) [PMID 24502978]; MAGIX (BioGRID) [PMID 30021884]; MAK16 (IntAct/BioGRID) [PMID 28514442, 33961781]; MAP1LC3A (IntAct) [PMID 20562859]; MAP1LC3B (IntAct/BioGRID) [PMID 18083104, 20562859, 33545068]; MAP3K2 (BioGRID) [PMID 36736316]; MAP3K3 (IntAct/BioGRID) [PMID 14743216, 36736316]; MAP4K3 (DIP) [PMID 19587239]; MAP4K4 (BioGRID) [PMID 35271311]; MAPK6 (IntAct/BioGRID) [PMID 21900206, 26972000]; MAPK8 (IntAct) [PMID 31585087]; MAPT (IntAct/DIP/HPRD) [PMID 14612456, 18292230, 25686248, 26269332, 35063084]; MARK3 (DIP) [PMID 17726107]; MAST2 (HPRD) [PMID 14764729]; MAVS (DIP) [PMID 17460044]; MAX (BIND) [PMID 12808131]; MCL1 (DIP) [PMID 20023629].
RPS27A interacts with MCM2 (BioGRID) [PMID 25963833]; MCM5 (BioGRID) [PMID 25963833]; MDC1 (DIP) [PMID 24240613]; MDK (IntAct/BioGRID) [PMID 28514442, 33961781]; MDM2 (DIP/BioGRID/HPRD) [PMID 17290220, 18632619, 19805293, 21561866, 21988832, 22056774 and 2 more]; MDM4 (IntAct) [PMID 20705607]; MECOM (BioGRID) [PMID 30462309]; MED12 (BioGRID) [PMID 27684187]; MED15 (HPRD) [PMID 16904669]; MED9 (BioGRID) [PMID 27684187]; MEIS2 (DIP) [PMID 25043012]; MEPCE (BioGRID) [PMID 29845934, 33961781]; MFN2 (DIP) [PMID 23620051]; MIB1 (BioGRID) [PMID 31462741]; MICA (DIP) [PMID 18230726]; MICALL2 (BioGRID) [PMID 36307841]; MINDY1 (BioGRID) [PMID 28082312]; MMAB (BioGRID) [PMID 33961781]; MOAP1 (DIP) [PMID 17535899]; MORF4L1 (DIP) [PMID 21706008]; MOV10 (BioGRID) [PMID 22658674]; MRPL11 (BioGRID) [PMID 32877691]; MSN (BioGRID) [PMID 35831314]; MT1M (BioGRID) [PMID 33961781]; MTA1 (DIP) [PMID 21555589].
RPS27A interacts with MTCH2 (BioGRID) [PMID 27684187]; MTHFR (BioGRID) [PMID 33961781]; MTMR4 (BioGRID) [PMID 33961781]; MTRES1 (BioGRID) [PMID 32877691]; MTRF1 (BioGRID) [PMID 32877691]; MTURN (IntAct/BioGRID) [PMID 32296183]; MXD1 (DIP) [PMID 18451027]; MYBBP1A (BioGRID) [PMID 33961781]; MYBL2 (HPRD) [PMID 10871850]; MYC (BIND/DIP/BioGRID/HPRD) [PMID 12808131, 16247449, 18413597, 35013218, 36424410]; MYCN (BioGRID) [PMID 35013218]; MYO1E (BioGRID) [PMID 35271311]; MYO6 (BioGRID) [PMID 35271311]; N4BP2L2 (HPRD) [PMID 15039775]; NAA40 (BioGRID) [PMID 28514442, 33916271, 33961781]; NAP1L1 (IntAct/BioGRID) [PMID 24502978, 30021884]; NCBP1 (IntAct) [PMID 32960270]; NCBP2 (IntAct) [PMID 32960270]; NCK1 (BioGRID) [PMID 21900206, 35271311]; NCL (BioGRID) [PMID 35271311]; NDN (BioGRID) [PMID 32529326]; NECAP1 (BioGRID) [PMID 35271311]; NEDD4 (IntAct/DIP/BioGRID/HPRD) [PMID 18632619, 21399620, 23644597, 25438670]; NEDD8 (BioGRID) [PMID 28292943]; NEIL3 (BioGRID) [PMID 31980815].
RPS27A interacts with NEK4 (IntAct/BioGRID) [PMID 25798074]; NET1 (BioGRID) [PMID 32203420]; NEXN (BioGRID) [PMID 33961781]; NEXN-AS1 (BioGRID) [PMID 30021884]; NFE2 (DIP) [PMID 19966288]; NFE2L2 (DIP) [PMID 17015834, 18757741]; NFKBIA (DIP) [PMID 17206147, 18723677, 24509793]; NKD2 (DIP) [PMID 18757723]; NLRP1 (BioGRID) [PMID 30021884]; NMNAT2 (DIP) [PMID 23610559]; NMRAL1 (BioGRID) [PMID 31796584]; NOLC1 (IntAct) [PMID 24502978]; NOP53 (BioGRID) [PMID 34166715]; NOS1 (DIP) [PMID 23222885]; NOS2 (DIP) [PMID 20634424]; NOTCH1 (DIP) [PMID 17909182, 20823234, 25344755]; NOTCH2 (BioGRID) [PMID 33961781]; NPEPPS (BioGRID) [PMID 33961781]; NPLOC4 (BioGRID) [PMID 35271311]; NPM1 (BioGRID) [PMID 30532072]; NR1D1 (DIP) [PMID 20534529]; NR2C2 (BioGRID) [PMID 30463901]; NR3C1 (BioGRID/HPRD) [PMID 11146632, 35124280]; NRAS (IntAct) [PMID 30194290]; NSD2 (BioGRID) [PMID 31248990].
RPS27A interacts with NSUN2 (BioGRID) [PMID 22939629]; NTRK1 (HPRD) [PMID 16701206]; NTRK2 (HPRD) [PMID 16701206]; NUDCD2 (BioGRID) [PMID 32665550]; NUMA1 (BioGRID) [PMID 35271311]; NUP205 (IntAct) [PMID 24502978]; NUP37 (BioGRID) [PMID 24981860]; NUPR1 (BioGRID) [PMID 32780723]; NXF1 (BioGRID) [PMID 22658674]; OCLN (BioGRID) [PMID 34079125]; OPTN (IntAct/BioGRID) [PMID 25026213, 33545068]; OTUB1 (DIP) [PMID 22367539, 23201676, 23955022]; OTUD5 (DIP) [PMID 22245969]; OVOL2 (BioGRID) [PMID 35896951]; P2RY6 (IntAct/BioGRID) [PMID 30833792]; PAK4 (IntAct) [PMID 29100370]; PALB2 (DIP) [PMID 26649820]; PAN2 (BioGRID) [PMID 23398456]; PANX1 (BioGRID) [PMID 34079125]; PARP1 (BioGRID) [PMID 35271311]; PAXIP1 (BioGRID) [PMID 21163940]; PCDH7 (BioGRID) [PMID 36762613]; PCNA (DIP/BioGRID/HPRD) [PMID 15149598, 18316726, 18719106, 21422291, 35271311]; PDCD4 (DIP) [PMID 19946272]; PDE6D (DIP) [PMID 26455799].
RPS27A interacts with PDGFRB (DIP) [PMID 21245321]; PDIA3 (BioGRID) [PMID 35831314]; PEBP1 (IntAct/BioGRID) [PMID 31980649]; PES1 (BioGRID) [PMID 26344197]; PEX1 (BioGRID) [PMID 35271311]; PEX14 (BioGRID) [PMID 34079125, 35271311]; PEX5 (DIP) [PMID 26344566]; PF4V1 (BioGRID) [PMID 30021884]; PFKFB3 (DIP) [PMID 20921411]; PFN1 (DIP) [PMID 22801503]; PHF3 (BioGRID) [PMID 30021884]; PHGDH (BioGRID) [PMID 22939629]; PIH1D1 (BioGRID) [PMID 28515276]; PIN1 (HPRD) [PMID 16118204]; PINK1 (DIP) [PMID 19966284, 23620051]; PLA2G10 (BioGRID) [PMID 28514442, 33961781]; PLEKHA4 (BioGRID) [PMID 31091453]; PLEKHB2 (IntAct/BioGRID) [PMID 32296183]; PLEKHG7 (BioGRID) [PMID 32203420]; PLSCR4 (IntAct/BioGRID) [PMID 32296183]; PML (BioGRID) [PMID 30532072, 34795231]; PNPLA5 (BioGRID) [PMID 28514442, 33961781]; POLH (HPRD) [PMID 17304240]; POLI (HPRD) [PMID 16763556]; PPP1CC (BioGRID) [PMID 30344098].
RPS27A interacts with PPP1R12A (BioGRID) [PMID 33961781]; PPP1R13B (BioGRID) [PMID 33961781]; PPP1R14B (BioGRID) [PMID 36484700]; PPP1R15A (IntAct) [PMID 29109149]; PPP2R2B (IntAct) [PMID 19156129]; PRDM16 (BioGRID) [PMID 30462309]; PRDM7 (IntAct/BioGRID) [PMID 24981860]; PRKAB1 (IntAct) [PMID 18480843]; PRKCB (BioGRID) [PMID 31980649]; PRKCE (IntAct/BioGRID) [PMID 31980649]; PRKN (IntAct/DIP/BioGRID/HPRD) [PMID 15105460, 16096643, 23620051, 24244333, 24856362, 26161729 and 2 more]; PRKRA (BioGRID) [PMID 33961781]; PRMT1 (BioGRID) [PMID 34728620]; PRPF8 (BioGRID) [PMID 28515276]; PSMA1 (BioGRID) [PMID 35271311]; PSMA3 (BioGRID) [PMID 35271311]; PSMA4 (DIP/BioGRID) [PMID 19581590, 35271311]; PSMA5 (BioGRID) [PMID 35271311]; PSMA6 (DIP/BioGRID) [PMID 19581590, 35271311]; PSMB1 (BioGRID) [PMID 35271311]; PSMB2 (BioGRID) [PMID 22939629, 35271311]; PSMB3 (BioGRID) [PMID 35271311]; PSMB6 (BioGRID) [PMID 35271311]; PSMB7 (BioGRID) [PMID 35271311]; PSMC1 (BioGRID) [PMID 35271311].
RPS27A interacts with PSMC2 (DIP/BioGRID) [PMID 19581590, 35271311]; PSMC3 (BioGRID) [PMID 35271311]; PSMC5 (BioGRID) [PMID 35271311]; PSMC6 (BioGRID) [PMID 35271311]; PSMD1 (BioGRID) [PMID 35271311]; PSMD11 (BioGRID) [PMID 35271311]; PSMD12 (BioGRID) [PMID 35271311]; PSMD13 (BioGRID) [PMID 35271311]; PSMD14 (BioGRID) [PMID 30745168, 35530310]; PSMD2 (DIP/BioGRID) [PMID 26912900, 35271311]; PSMD3 (BioGRID) [PMID 35271311]; PSMD4 (BIND/DIP/BioGRID/HPRD) [PMID 9488668, 15826667, 16007098, 28292943, 35271311]; PSMD6 (BioGRID) [PMID 35271311]; PSMD7 (DIP) [PMID 19581590]; PTEN (DIP/BioGRID) [PMID 18716620, 26280536, 26561776, 30631154]; PTGES3 (BioGRID) [PMID 22939629]; PTH2R (BioGRID) [PMID 33961781]; PTMA (BioGRID) [PMID 35271311]; PTPN23 (BioGRID) [PMID 34761192]; PTPN5 (BioGRID) [PMID 27432908]; PTX3 (BioGRID) [PMID 33961781]; PURG (BioGRID) [PMID 33961781]; PWP2 (IntAct) [PMID 24502978]; PXMP2 (BioGRID) [PMID 34079125]; RAB1A (IntAct) [PMID 24502978].